Organism: Mus musculus
Source: miEAA, GO Annotations indirect mature

microRNAs (17):
- mmu-miR-125b-1-3p
- mmu-miR-129-5p
- mmu-miR-141-3p
- mmu-miR-149-5p
- mmu-miR-200a-3p
- mmu-miR-223-3p
- mmu-miR-24-3p
- mmu-miR-301b-3p
- mmu-miR-30e-5p
- mmu-miR-3105-5p
- mmu-miR-335-3p
- mmu-miR-340-5p
- mmu-miR-3473d
- mmu-miR-425-5p
- mmu-miR-668-3p
- mmu-miR-674-5p
- mmu-miR-686

microRNA set: ventricular cardiac muscle cell development (GO:0055015)
